Organism: Macaca mulatta
Source: Gene Ontology annotations
Aspect: molecular function
Evidence codes: IBA biological aspect of ancestor; IEA electronic annotation

Genes annotated directly (1):
- TRMT112: enables, IBA; IEA

GO term: tRNA methyltransferase activator activity
Binds to and increases the activity of a methyltransferase.
Identifier: GO:0141106
Parent terms: is a enzyme activator activity; is a methyltransferase regulator activity
